Organism: Homo sapiens
Source: Harmonizome dataset DGIdb Drug Targets 2026
Set type: drug
Association: protein-drug associations by data aggregation and curation
Measurement: association by data aggregation

Genes (11):
KRAS TRPA1 NRAS HRAS BLM MPHOSPH8 POLH MTOR POLI GMNN CYP1A2

Gene list: SALIRASIB
Link: https://dgidb.org/results?searchType=drug&searchTerms=SALIRASIB
